# uracil import across plasma membrane

Organism: Escherichia coli K-12
Source: Gene Ontology annotations
Aspect: biological process
Evidence codes: IBA biological aspect of ancestor; IDA direct assay; IMP mutant phenotype

The directed movement of uracil from outside of a cell, across the plasma membrane and into the cytosol.

Genes annotated directly (2):
- rutG (pyrimidine:H(+) symporter): acts upstream of or within, IMP PMID:20400551; IDA PMID:29437264 | involved in, IBA
- uraA (uracil:H(+) symporter UraA): acts upstream of or within, IDA PMID:21423164; IDA PMID:7721693; IMP PMID:7721693 | involved in, IBA

Identifier: GO:0098721
Synonyms: uracil import into cell
Parent terms: is a import across plasma membrane; is a uracil transmembrane transport
